abnormal spleen periarteriolar lymphoid sheath morphology
Mus musculus (genes given as human orthologs), Harmonizome dataset MPO Gene-Phenotype Associations

any structural anomaly of the area of the spleen in which T cells surround the central arteriole (Mammalian Phenotype Ontology, MP_0002358)

Link: http://www.informatics.jax.org/searches/Phat.cgi?id=MP:0002358
Set type: phenotype
Association: gene-phenotype associations from phenotyping studies of knockout mice
Measurement: association by various assays depending on phenotype

Genes (14):
LTBR TOM1L2 TNFRSF13B NKX2-3 IGHM NFKB2 SGPL1 IL2RB JAK3 LAT HLA-DQB1 CCR7 TCIRG1 LTA
